Organism: Mus musculus
Source: miEAA, miRWalk GO mature

microRNAs (5):
- mmu-miR-181a-5p
- mmu-miR-29b-3p
- mmu-miR-466h-5p
- mmu-miR-497a-5p
- mmu-miR-503-5p

microRNA set: GO0060011 sertoli cell proliferation
